Relations of Homo sapiens ZNF528 in curated interaction databases, through Pathway Commons

ZNF528 interacts with CUL3 (BioGRID) [PMID 35563538]; DSCR9 (IntAct) [PMID 35914814]; ELAVL1 (BioGRID) [PMID 19322201]; HNRNPL (BioGRID) [PMID 28611215].